aphasia
Homo sapiens, Harmonizome dataset DISEASES Text-mining Gene-Disease Association Evidence Scores

A language disorder that involves an acquired impairment of any laguage modality such as producting or comprehending spoken or written language. (Human Disease Ontology, DOID_0060046)

Set type: disease
Association: gene-disease associations from automated text-mining of biomedical literature
Measurement: association by text-mining

Genes (140):
- GRN (granulin precursor)
- MAPT (microtubule associated protein tau)
- C9orf72 (C9orf72-SMCR8 complex subunit)
- CBS (cystathionine beta-synthase)
- SEMA3A (semaphorin 3A)
- TARDBP (TAR DNA binding protein)
- L1CAM (L1 cell adhesion molecule)
- PLAT (plasminogen activator, tissue type)
- LGI1 (leucine rich glioma inactivated 1)
- FUS (FUS DNA/RNA binding protein)
- KIF24 (kinesin family member 24)
- RAP1GDS1 (Rap1 GTPase-GDP dissociation stimulator 1)
- UBAP2 (ubiquitin associated protein 2)
- CHMP2B (charged multivesicular body protein 2B)
- APOE (apolipoprotein E)
- SMUG1 (single-strand-selective monofunctional uracil-DNA glycosylase 1)
- FEV (FEV transcription factor, ETS family member)
- MARCHF6 (membrane associated ring-CH-type finger 6)
- ISL2 (ISL LIM homeobox 2)
- PSEN1 (presenilin 1)
- VCP (valosin containing protein)
- KANSL1 (KAT8 regulatory NSL complex subunit 1)
- CSTB (cystatin B)
- FTCD (formimidoyltransferase cyclodeaminase)
- KDM5C (lysine demethylase 5C)
- SEPTIN14 (septin 14)
- DCUN1D1 (defective in cullin neddylation 1 domain containing 1)
- TP63 (tumor protein p63)
- PROS1 (protein S)
- ATP1A2 (ATPase Na+/K+ transporting subunit alpha 2)
- APEH (acylaminoacyl-peptide hydrolase)
- PRNP (prion protein (Kanno blood group))
- ACSM2A (acyl-CoA synthetase medium chain family member 2A)
- COPS2 (COP9 signalosome subunit 2)
- CACNA1A (calcium voltage-gated channel subunit alpha1 A)
- NRCAM (neuronal cell adhesion molecule)
- ELP4 (elongator acetyltransferase complex subunit 4)
- SLC38A4 (solute carrier family 38 member 4)
- HOXA1 (homeobox A1)
- EHD1 (EH domain containing 1)
- MMD (monocyte to macrophage differentiation associated)
- GNPTG (N-acetylglucosamine-1-phosphate transferase subunit gamma)
- CRABP2 (cellular retinoic acid binding protein 2)
- ABRA (actin binding Rho activating protein)
- PSEN2 (presenilin 2)
- ASRGL1 (asparaginase and isoaspartyl peptidase 1)
- NAGPA (N-acetylglucosamine-1-phosphodiester alpha-N-acetylglucosaminidase)
- MAPK1IP1L (mitogen-activated protein kinase 1 interacting protein 1 like)
- CUL4B (cullin 4B)
- ST14 (ST14 transmembrane serine protease matriptase)
- NOTCH3 (notch receptor 3)
- RAB38 (RAB38, member RAS oncogene family)
- AADAT (aminoadipate aminotransferase)
- MTDH (metadherin)
- NOTCH4 (notch receptor 4)
- SLC20A2 (solute carrier family 20 member 2)
- PDZD4 (PDZ domain containing 4)
- CTPS1 (CTP synthase 1)
- CTBS (chitobiase)
- ADAM23 (ADAM metallopeptidase domain 23)
- CNTN6 (contactin 6)
- SLC25A3 (solute carrier family 25 member 3)
- MBP (myelin basic protein)
- BRWD1 (bromodomain and WD repeat domain containing 1)
- FXYD3 (FXYD domain containing ion transport regulator 3)
- MNDA (myeloid cell nuclear differentiation antigen)
- PPA1 (inorganic pyrophosphatase 1)
- SLC6A6 (solute carrier family 6 member 6)
- YWHAQ (tyrosine 3-monooxygenase/tryptophan 5-monooxygenase activation protein theta)
- SKI (SKI proto-oncogene)
- ADAM22 (ADAM metallopeptidase domain 22)
- RPS6KB2 (ribosomal protein S6 kinase B2)
- CTSB (cathepsin B)
- EXTL3 (exostosin like glycosyltransferase 3)
- GNPTAB (N-acetylglucosamine-1-phosphate transferase subunits alpha and beta)
- RAP1GAP (RAP1 GTPase activating protein)
- GRIN2A (glutamate ionotropic receptor NMDA type subunit 2A)
- ZBTB48 (zinc finger and BTB domain containing 48)
- NIPA1 (NIPA magnesium transporter 1)
- ANK3 (ankyrin 3)
- ACHE (acetylcholinesterase (Yt blood group))
- PNMA2 (PNMA family member 2)
- PSMB4 (proteasome 20S subunit beta 4)
- CGA (glycoprotein hormones, alpha polypeptide)
- PRRT2 (proline rich transmembrane protein 2)
- SGO1 (shugoshin 1)
- CKAP5 (cytoskeleton associated protein 5)
- ADAM28 (ADAM metallopeptidase domain 28)
- MEA1 (male-enhanced antigen 1)
- BCHE (butyrylcholinesterase)
- TOMM40 (translocase of outer mitochondrial membrane 40)
- TNFRSF1B (TNF receptor superfamily member 1B)
- MRS2 (magnesium transporter MRS2)
- TPRG1L (tumor protein p63 regulated 1 like)
- FLAD1 (flavin adenine dinucleotide synthetase 1)
- FOXP2 (forkhead box P2)
- DEDD (death effector domain containing)
- POMC (proopiomelanocortin)
- TNKS (tankyrase)
- UBIAD1 (UbiA prenyltransferase domain containing 1)
- ADAMTS13 (ADAM metallopeptidase with thrombospondin type 1 motif 13)
- APOC1 (apolipoprotein C1)
- AQP4 (aquaporin 4)
- CLDN11 (claudin 11)
- TBX3 (T-box transcription factor 3)
- OMD (osteomodulin)
- OR6B2 (olfactory receptor family 6 subfamily B member 2)
- GRHL1 (grainyhead like transcription factor 1)
- EFNA5 (ephrin A5)
- ANK1 (ankyrin 1)
- SERPINC1 (serpin family C member 1)
- SRPX2 (sushi repeat containing protein X-linked 2)
- GJB2 (gap junction protein beta 2)
- PBK (PDZ binding kinase)
- LSS (lanosterol synthase)
- UBAP1 (ubiquitin associated protein 1)
- NSF (N-ethylmaleimide sensitive factor, vesicle fusing ATPase)
- TREX1 (three prime repair exonuclease 1)
- SETD2 (SET domain containing 2, histone lysine methyltransferase)
- SLC7A11 (solute carrier family 7 member 11)
- F12 (coagulation factor XII)
- HTN3 (histatin 3)
- F3 (coagulation factor III, tissue factor)
- NSD2 (nuclear receptor binding SET domain protein 2)
- S100B (S100 calcium binding protein B)
- SNCB (synuclein beta)
- NHS (NHS actin remodeling regulator)
- LRRK2 (leucine rich repeat kinase 2)
- NOVA2 (NOVA alternative splicing regulator 2)
- NPPB (natriuretic peptide B)
- PHGDH (phosphoglycerate dehydrogenase)
- CDH3 (cadherin 3)
- SETD1A (SET domain containing 1A, histone lysine methyltransferase)
- PTPRC (protein tyrosine phosphatase receptor type C)
- ITPA (inosine triphosphatase)
- CDR2 (cerebellar degeneration related protein 2)
- SEBOX (SEBOX homeobox)
- BIN1 (bridging integrator 1)
- POLI (DNA polymerase iota)
- HBB (hemoglobin subunit beta)
